GO0009434 microtubule based flagellum
Mus musculus, miEAA, miRWalk GO mature

microRNAs (2):
- mmu-miR-541-5p
- mmu-miR-301b-3p
